# salivary gland adenoid cystic carcinoma

Organism: Homo sapiens
Source: Alliance of Genome Resources disease annotations
Evidence codes: IDA direct assay; IEP expression pattern

A salivary gland carcinoma that is characterized by a distinctive pattern in which abnormal nests or cords of epithelial cells surround and/or infiltrate ducts or glandular structures within the affected organ. These structures are typically filled with a mucous-like material or contain abnormal fibrous membranes.

Associated genes (3):
- MTUS1 (microtubule associated scaffold protein 1): marker, IEP PMID:25885343
- UCHL1 (ubiquitin C-terminal hydrolase L1): implicated, IDA PMID:32120844
- MIR155 (microRNA 155): marker, IEP PMID:28668836

Identifier: DOID:4866
Synonyms: adenoid cystic cancer
Parent terms: is a salivary gland carcinoma; is a adenoid cystic carcinoma
